GO term: negative regulation of growth hormone receptor signaling pathway
Species: Rattus norvegicus
Database: Gene Ontology annotations
Description: Any process that decreases the rate, frequency or extent of the growth hormone receptor signaling pathway. The growth hormone receptor signaling pathway is the series of molecular signals generated as a consequence of growth hormone receptor binding to its physiological ligand.
Identifier: GO:0060400
Synonyms: negative regulation of growth hormone receptor signalling pathway
Parent terms: is a negative regulation of signal transduction; is a regulation of growth hormone receptor signaling pathway
Regulates: negatively regulates growth hormone receptor signaling pathway
Aspect: biological process
Evidence codes: ISO sequence orthology; ISS sequence or structural similarity

Genes annotated directly (3):
- Gdf15 (growth differentiation factor 15): involved in, ISS; ISO
- Leprot (leptin receptor overlapping transcript): involved in, ISO
- Socs2 (suppressor of cytokine signaling 2): involved in, ISS; ISO
